# single-stranded DNA-dependent ATP-dependent DNA helicase complex

Organism: Aspergillus nidulans FGSC A4
Source: Gene Ontology annotations
Aspect: cellular component
Evidence codes: IEA electronic annotation

A protein complex that possesses single-stranded DNA-dependent DNA helicase activity.

Genes annotated directly (1):
- skpA (SCF ubiquitin ligase subunit skpA): part of, IEA

Identifier: GO:0017117
Synonyms: ssDNA-dependent ATP-dependent DNA helicase complex
Parent terms: is a DNA helicase complex
